Organism: Mus musculus
Source: Gene Ontology annotations
Aspect: biological process
Evidence codes: IBA biological aspect of ancestor; IEA electronic annotation; IMP mutant phenotype; ISO sequence orthology; ISS sequence or structural similarity

Genes annotated directly (8):
- Ankrd17 (ankyrin repeat domain 17): involved in, ISS; ISO
- Ehmt2 (euchromatic histone lysine N-methyltransferase 2): involved in, IMP PMID:22387026; IEA; ISO
- Ino80e (INO80 complex subunit E): involved in, IBA; ISO
- Mcidas (multiciliate differentiation and DNA synthesis associated cell cycle protein): involved in, IEA
- Obi1 (ORC ubiquitin ligase 1): involved in, IEA; ISS; IBA; ISO
- Pcna (proliferating cell nuclear antigen): involved in, IEA
- Rbbp6 (retinoblastoma binding protein 6, ubiquitin ligase): involved in, ISS; IBA; IEA; ISO
- Usp37 (ubiquitin specific peptidase 37): involved in, ISS; ISO

Genes annotated directly: involved in, ISS; IEA; ISO (8):
Ccna2, Dscc1, Esco1, Esco2, Fbxo5, Orc3, Orc5, Smc3

Genes annotated directly: involved in, ISO (10):
- Id3 (inhibitor of DNA binding 3)
- Uchl5 (ubiquitin carboxyl-terminal esterase L5)
- Baz1a (bromodomain adjacent to zinc finger domain 1A)
- Pole3 (polymerase (DNA directed), epsilon 3 (p17 subunit))
- Ino80b (INO80 complex subunit B)
- Jade2 (jade family PHD finger 2)
- Mcrs1 (microspherule protein 1)
- Zbtb38 (zinc finger and BTB domain containing 38)
- Actr5 (ARP5 actin-related protein 5)
- Jade3 (jade family PHD finger 3)

Genes annotated directly: involved in, IEA; ISO (18):
- Ing5 (inhibitor of growth family, member 5)
- Tfpt (TCF3 (E2A) fusion partner)
- Nfrkb (nuclear factor related to kappa B binding protein)
- Ino80d (INO80 complex subunit D)
- Yy1 (YY1 transcription factor)
- Ino80 (INO80 complex subunit)
- Gmnn (geminin)
- Actr8 (ARP8 actin-related protein 8)
- Ruvbl2 (RuvB-like AAA ATPase 2)
- Kat7 (K(lysine) acetyltransferase 7)
- Ino80c (INO80 complex subunit C)
- Meaf6 (MYST/Esa1-associated factor 6)
- Chrac1 (chromatin accessibility complex 1)
- Ruvbl1 (RuvB-like AAA ATPase 1)
- Smarca5 (SNF2 related chromatin remodeling ATPase 5)
- Actl6a (actin-like 6A)
- Jade1 (jade family PHD finger 1)
- Nucks1 (nuclear casein kinase and cyclin-dependent kinase substrate 1)

Further genes annotated to more specific terms (70):
Ager, Aicda, Atad5, Atf1, Atg7, Atr, Atrx, Brpf3, Cacybp, Cdc42, Cdc7, Cdk1, Cdk2, Cdt1, Ciz1, Cst3, Ctc1, Dach1, Dbf4, Dhx9, Dna2, Dynll1, E2f7, E2f8, Egfr,
Endog, Enpp7, Ereg, Faf1, Fgfr1, Gli1, Gli2, Gmnc, Gtpbp4, Hcrt, Il6, Ilkap, Inppl1, Jun, Kctd13, Lig3, Map2k4, Mapk15, Mapk8, Mas1, Met, Mettl4, Mtnap1, Npm1, Npm2,
Nuggc, Pdgfb, Pds5a, Rac1, Rad17, Senp2, Ssbp1, Stn1, Terf1, Ticrr, Timeless, Tipin, Tnfaip1, Trp53, Tspyl2, Ucn, Wapl, Wiz, Wrnip1, Zmpste24

GO term: regulation of DNA replication
Any process that modulates the frequency, rate or extent of DNA replication.
Identifier: GO:0006275
Parent terms: is a regulation of DNA metabolic process
Regulates: regulates DNA replication
Child terms with annotated genes: negative regulation of DNA replication (20); positive regulation of DNA replication (48); regulation of DNA-templated DNA replication (34)
